Organism: Drosophila melanogaster
Source: Alliance of Genome Resources disease annotations
Evidence codes: IEA electronic annotation

Associated genes (12):
- 5-HT7 (5-hydroxytryptamine (serotonin) receptor 7): marker via orthology, IEA based on Htr7 (Rno)
- Dh44-R1 (Diuretic hormone 44 receptor 1): marker via orthology, IEA based on Crhr1 (Rno), Crhr2 (Rno)
- Dh44-R2 (Diuretic hormone 44 receptor 2): marker via orthology, IEA based on Crhr1 (Rno)
- Eph (Eph receptor tyrosine kinase): implicated via orthology, IEA based on Ephb2 (Rno) | marker via orthology, IEA based on Ephb2 (Rno)
- Ephrin (ephrin): marker via orthology, IEA based on Efnb2 (Rno)
- ERp60 (Endoplasmic reticulum p60): implicated via orthology, IEA based on Pdia3 (Rno) | marker via orthology, IEA based on Pdia3 (Rno)
- kay (kayak): marker via orthology, IEA based on Fos (Rno)
- key (kenny): implicated via orthology, IEA based on Ikbkg (Rno)
- Mondo (mondo): implicated via orthology, IEA based on Mlxipl (Mmu)
- Nos (Nitric oxide synthase): implicated via orthology, IEA based on Nos3 (Rno)
- SecCl (Secretory chloride channel): implicated via orthology, IEA based on HTR3A (Hsa)
- sta (stubarista): marker via orthology, IEA based on Rpsa (Rno)

Disease: irritable bowel syndrome
An intestinal disease that is characterized by chronic abdominal pain, discomfort, bloating, and alteration of bowel habits in the absence of any detectable organic cause.
Identifier: DOID:9778
Synonyms: IBD; irritable bowel syndromes; Irritable Colon; mucous colitis
Parent terms: is a syndrome; is a functional colonic disease
